constitutive secretory pathway
Xenopus tropicalis, Gene Ontology annotations

A process of exocytosis found in all eukaryotic cells, in which transport vesicles destined for the plasma membrane leave the trans-Golgi network in a steady stream. Upon exocytosis, the membrane proteins and lipids in these vesicles provide new components for the plasma membrane, and the soluble proteins inside the vesicles are released into the extracellular space.

Identifier: GO:0045054
Synonyms: constitutive exocytosis
Parent terms: is a exocytosis
Aspect: biological process
Evidence codes: IBA biological aspect of ancestor

Genes annotated directly (2):
- rab11b.2 (RAB11B, member RAS oncogene family, gene 2): involved in, IBA
- rab11b (RAB11B, member RAS oncogene family gene 1): involved in, IBA
